Organism: Drosophila melanogaster
Source: Alliance of Genome Resources disease annotations
Evidence codes: IEA electronic annotation

Associated genes (1):
- Trpm (Transient receptor potential cation channel, subfamily M): implicated via orthology, IEA based on TRPM7 (Hsa)

Disease: amyotrophic lateral sclerosis-parkinsonism/dementia complex 1
A neurodegenerative disease characterized by chronic, progressive amyotrophic lateral sclerosis and parkinsonism-dementia. Susceptibility to this disease is influenced by heterozygous mutation in TRPM7 on 15q21.2.
Identifier: DOID:0111246
Synonyms: ALS-PDC; amyotrophic lateral sclerosis, Guam form; AMYOTROPHIC LATERAL SCLEROSIS-PARKINSONISM-DEMENTIA COMPLEX; amyotrophic lateral sclerosis, parkinsonism, dementia complex of Guam; Amyotrophic lateral sclerosis-parkinsonism-dementia of Guam syndrome; Guam disease
Parent terms: is a dementia; is a Parkinson's disease; is a amyotrophic lateral sclerosis
